Organism: Homo sapiens
Source: TransmiR v3, literature

Repressed microRNAs (1):
- hsa-mir-375: HEK-293T, ChIP; PMID 35377267

Transcription factor: CREM (cAMP responsive element modulator)
